Phenotype: abnormal starvation stress response
Species: Drosophila melanogaster
Database: FlyBase phenotype annotations (phenotypic class, or the anatomical structure affected)
Description: Phenotype that is any abnormality in response to starvation (GO:0042594). 'response to starvation' is defined as: 'Any process that results in a change in state or activity of a cell or an organism (in terms of movement, secretion, enzyme production, gene expression, etc.) as a result of a starvation stimulus, deprivation of nourishment.'
Identifier: FBcv:0000708
Synonyms: starvation stress response defective
Parent terms: is a abnormal stress response
Aspect: phenotypic class

Genes whose perturbation gives this phenotype (174):
- 5-HT1A: 5-HT1A<Δ5kb> PMID:21818550
- Acbp6 (Acyl-CoA binding protein 6): Acbp6<Δ1> (adult stage) PMID:37989752
- Acn: Acn<S641D.S731D.Tag:MYC> PMID:25332163; Acn<D527A.Tag:MYC> PMID:25332163
- AdipoR (Adiponectin receptor): AdipoR<GD3112> PMID:23874700
- AdoR: AdoR<1> PMID:27374982
- adp: adp<60> (recessive) PMID:17767906; adp<60> (dominant) PMID:17767906
- Akh: Akh<1> PMID:27374982; Akh<A> (adult stage) PMID:26275422; Akh<1> (adult stage) PMID:25641265; 2 more
- AkhR: AkhR<1> (adult stage, recessive) PMID:27612383; AkhR<1> (adult stage) PMID:26275422
- Aldh: Aldh<24> PMID:21296060; Aldh<17> PMID:21296060
- AMPKalpha: AMPKα<3> PMID:20862213
- anox: Acbp-Ank<GS1189> (larval stage) PMID:21917925
- Arc1: Arc1<E8> (adult stage) PMID:34323271
- Atg1 (Autophagy-related 1): Atg1<Δ3D> (third instar larval stage) PMID:19540338; Atg1<Δ3D> PMID:24265594
- Atg16: Atg16<d129> (somatic clone, third instar larval stage) PMID:27708416; Atg16<d67> (somatic clone, third instar larval stage) PMID:27708416; Atg16<d67> (third instar larval stage) PMID:27708416
- Atg17: Atg17<4G7> (third instar larval stage) PMID:23819996; Atg17<3F5> (third instar larval stage) PMID:23819996
- Atg8a: Atg8a<EP362> (adult stage) PMID:30735514; Atg8a<KG07569> (adult stage) PMID:30735514
- Axn: Axn<127> (somatic clone) PMID:24809668; Axn<127> PMID:24809668
- BG00004: BG00004<BG00004> (female limited) PMID:20686706
- BG00008: BG00008<BG00008> PMID:20686706
- BG00010: BG00010<BG00010> PMID:20686706
- BG00028: BG00028<BG00028> PMID:20686706
- BG00037: BG00037<BG00037> PMID:20686706
- BG00080: BG00080<BG00080> PMID:20686706
- BG00121: BG00121<BG00121> PMID:20686706
- BG00218: BG00218<BG00218> (male) PMID:16783380
- BG00297: BG00297<BG00297> PMID:20686706
- BG00472: BG00472<BG00472> PMID:20686706
- BG00528: BG00528<BG00528> PMID:20686706
- BG00757: BG00757<BG00757> PMID:20686706
- BG00761: BG00761<BG00761> PMID:20686706
- BG00767: BG00767<BG00767> PMID:20686706
- BG00817: BG00817<BG00817> PMID:20686706
- BG00890: BG00890<BG00890> PMID:20686706
- BG00907: BG00907<BG00907> PMID:20686706
- BG00915: BG00915<BG00915> PMID:20686706
- BG01004: BG01004<BG01004> PMID:20686706
- BG01121: BG01121<BG01121> PMID:20686706
- BG01272: BG01272<BG01272> (male) PMID:16783380; BG01272<BG01272> (female) PMID:16783380
- BG01403: BG01403<BG01403> (male limited) PMID:20686706
- BG01540: BG01540<BG01540> PMID:20686706
- BG01677: BG01677<BG01677> (male limited) PMID:20686706
- BG01700: BG01700<BG01700> (male limited) PMID:20686706
- BG01701: BG01701<BG01701> PMID:20686706
- BG01878: BG01878<BG01878> PMID:20686706
- BG01918: BG01918<BG01918> PMID:20686706
- BG01950: BG01950<BG01950> PMID:20686706
- BG01976: BG01976<BG01976> PMID:20686706
- BG02049: BG02049<BG02049> (male limited) PMID:20686706
- BG02257: BG02257<BG02257> (male) PMID:16783380; BG02257<BG02257> (female) PMID:16783380
- BG02395: BG02395<BG02395> PMID:20686706
- BG02514: BG02514<BG02514> (male) PMID:16783380; BG02514<BG02514> (female) PMID:16783380
- bmm: bmm<1> (adult stage, female) PMID:31961851; bmm<1> (adult stage, male) PMID:31961851
- Cdc14: Cdc14<Δ1> (adult stage) PMID:29945873
- CG2145: Arlr<262> (adult stage) PMID:37803019
- CG33143: Idit<B6> (adult stage) PMID:37722048
- CG3740: CG3740<CRISPR> (adult stage) PMID:38335241
- CG9171: CG9171<BG02019> PMID:20686706
- chico: chico<KG00032> PMID:20417156
- Clk: Clk<out> (adult stage) PMID:37531254
- Cln3: Cln3<ΔMB1> (female limited, recessive) PMID:21372148
- comt: comt<4> (adult stage) PMID:25519897; comt<1> (adult stage) PMID:25519897; comt<6> (adult stage) PMID:25519897; 1 more
- Cpsf5: Cpsf5<H11> (larval stage, somatic clone) PMID:29606597
- Cpsf6: Cpsf6<091> (larval stage, somatic clone) PMID:29606597
- CPT2: Cpt2<δ3> (adult stage) PMID:25588812
- crc: crc<G74> PMID:19690063; crc<E8> PMID:19690063
- crol: crol<BG00346> PMID:20686706
- cry: cry<01> (adult stage) PMID:39268728
- csw: csw<6> (adult stage) PMID:32457793
- Ctns: Ctns<KO> (adult stage) PMID:35175796
- CycG: CycG<HR7> (adult stage) PMID:26274446
- Cyp4g1: Cyp4g1<Δ4> (larval stage) PMID:27500738
- dally: dally<ΔGAG> (larval stage) PMID:38072044
- Dark: Dark<CD4> PMID:24746817
- Dcp-1: Dcp-1<02132> PMID:25332163
- Dcr-1 (Dicer-1): Dcr-1<Q1147X> PMID:25017064
- dnc: Pde4<ML> (third instar larval stage) PMID:21186359; Pde4<dnc-M14> (third instar larval stage) PMID:21186359
- dnr1 (defense repressor 1): dnr1<BG02039> PMID:20686706
- Eip75B: Eip75B<BG01345> (male limited) PMID:20686706
- esg: esg<BG01042> PMID:20686706
- Fatp1 (Fatty acid transport protein 1): Fatp1<k10307> (dominant) PMID:22809097
- Fkbp14: Fkbp14<BG02644> PMID:20686706
- foxo: foxo<BG01553> PMID:20686706
- Gabat: Gabat<PL00338> (adult stage) PMID:26124278; Gabat<f01602> (adult stage) PMID:26124278
- Gart: Gart<2A-GAL4> (adult stage) PMID:37531254
- Gba1b: Gba1b<KO> (adult stage) PMID:27852774
- Gdh (Glutamate dehydrogenase): Gdh<EY07150> (adult stage) PMID:26124278
- Gga: Gga<Δ> PMID:23028818
- Glut1: Glut1<BG01710> PMID:20686706
- Glyp: Glyp<3-13> (adult stage) PMID:30918052
- Glys: Glys<8> (adult stage) PMID:30918052
- Gnmt: Gnmt<MI04290> PMID:24746817; Gnmt<MI04290> PMID:26383889
- Grasp65: Grasp65<del> PMID:29017032
- HP1b: HP1b<16> (adult stage) PMID:30346969; HP1b<86> (adult stage) PMID:30346969
- Hr96: Hr96<+tHa> PMID:19945405; Hr96<1> PMID:19945405
- Hsp27: Hsp27<-0.7> PMID:18229455
- hwt: hwt<GD15014> PMID:27809764
- hyx: hyx<EY06898> (dominant) PMID:20339377
- ifc: ifc<4> (adult stage) PMID:24339790
- Ilp1: Ilp1<unspecified> (male) PMID:27197757
- iPLA2-VIA: iPLA2-VIA<Δ174> (female) PMID:29909971; iPLA2-VIA<Δ192> PMID:29909971; iPLA2-VIA<EY05103> (progressive) PMID:26001724
- kay: kay<BG01550> PMID:20686706
- Lerp: Lerp<F6> PMID:26405051
- Lk: Lk<GAL4::VP16> (adult stage, dominant) PMID:30457986
- Lkr: Lkr<GAL4::VP16> (adult stage, dominant) PMID:30457986
- Lnk: Lnk<d07478> PMID:20417156; Lnk<f02642> PMID:20417156; Lnk<Del29> PMID:20333234
- Lsd-1: Lsd1<38> (larval stage) PMID:22505614
- M95: M95<M95> PMID:23827194
- mei-S332: mei-S332<BG01030> PMID:20686706
- mGluR: mGluR<112b> (female) PMID:39943697
- mir-137: mir-137<CR> (adult stage, semidominant) PMID:38252824; mir-137<KO> (adult stage, semidominant) PMID:38252824
- mir-14: mir-14<Δ1> (adult stage) PMID:21159815
- MTF-1: MTF-1<Tub.PY> PMID:18775584
- Mtpalpha: Mtpα<KO> (adult stage) PMID:22342726
- mub: mub<BG00041> (male limited) PMID:20686706; mub<BG00042> PMID:20686706; mub<BG00043> PMID:20686706
- Myc: Myc<4> (recessive) PMID:23950728
- Nazo: Nazo<KO> (adult stage) PMID:38335241
- Nepl15: Nepl15<ko67> (adult stage) PMID:33483521; Nepl15<ko88> (adult stage) PMID:33483521
- NLaz: NLaz<NW5> PMID:22846641
- Nrg: Nrg<849> (adult stage) PMID:34276554
- nrv3: nrv3<BG01615> (male limited) PMID:20686706
- Obp56h: Obp56h<DsRed> (female) PMID:36454098
- Octalpha2R: Octα2R<f03483> (adult stage) PMID:35411674
- Octbeta2R: Octβ2R<f05679> PMID:21186359
- orb2: orb2<BG02373> (dominant) PMID:20339377
- ovo: ovo<D1> (adult stage, nutrition conditional) PMID:37941770
- p38a (p38a MAP kinase): p38a<1> (recessive) PMID:19917724; p38a<1> PMID:21737674
- p38b: p38b<d27> (recessive) PMID:19917724
- p53: p53<5A-1-4> PMID:25017064; p53<-ns> PMID:25017064
- PAPLA1: PAPLA1<KO> PMID:25002678
- Pdcd4: Pdcd4<BG00495> (female limited) PMID:20686706
- per: per<01> (adult stage) PMID:39268728
- promL: promL<Δ7> (adult stage) PMID:30590420; promL<Δ19> (adult stage) PMID:30590420
- Prp16: Prp16<BG02128> PMID:20686706
- Prx2: Prx2<KG05372> PMID:21316590
- psq: psq<BG01031> (female limited) PMID:20686706
- puml: puml<1> (adult stage) PMID:31164391
- Rab2: Rab2<d42> (third instar larval stage) PMID:28483915
- Rab27: Rab27<Gal4-KO> (adult stage) PMID:32627932
- Rbf: Rbf<120a> PMID:24809668
- rdgA: rdgA<EY11543> PMID:27809764
- Recs1: Recs1<MI08483> PMID:34767445
- Rel: Rel<E20> (adult stage, recessive) PMID:31080057
- REPTOR: REPTOR<KO> PMID:25920570
- REPTOR-BP: REPTOR-BP<KO> PMID:25920570
- RhoGEF64C: RhoGEF64C<BG00336> PMID:20686706
- Ric: Ric<2> PMID:21737674; Ric<1> PMID:21737674
- Rnf146: Rnf146<17> (adult stage) PMID:30796047
- rut: Adcy1<rut-2080> (third instar larval stage) PMID:21186359
- Scsalpha1: Scsα1<KO> (adult stage, male) PMID:28017724
- Sdc (Syndecan): Sdc<BG02774> (adult stage) PMID:20585652
- Sik3: Sik3<48> PMID:21565616
- Sirt1: Sirt1<2A-7-11> (adult stage) PMID:22411915
- Sirt4: Sirt4<white+1> PMID:29378963
- Sirt6: Sirt6<bck-L1> (adult stage, progressive) PMID:35233942; Sirt6<bck-L2> (adult stage, progressive) PMID:35233942
- Sk2: Sk2<KG05894> (adult stage) PMID:24339790
- Sply: Sply<05091> (adult stage) PMID:24339790
- Sting: Sting<L76GfsTer11> PMID:39688951
- sturkopf: sturkopf<35.7> PMID:30917324
- synr: synr<MI09290> PMID:36727601
- Tango2: Tango2<G517> (adult stage) PMID:36502486
- Tbh (Tyramine beta hydroxylase): Tbh<nM18> (third instar larval stage) PMID:21186359
- Tdc2: Tdc2<RO54> PMID:21186359
- teq: teq<f01792> (adult stage) PMID:26265729
- THADA: THADA<KO1> (adult stage) PMID:28399403
- Tps1: Tps1<k08903> PMID:25451929
- Tre1: Tre1<Δ157> (female) PMID:16783380; Tre1<Δ157> (male) PMID:16783380
- Treh: Treh<cs1> (larval stage) PMID:27469628; Treh<s1> (larval stage) PMID:27469628; Treh<MI05512> (larval stage) PMID:27469628
- trsn: trsn<Δ> (adult stage) PMID:27020744; trsn<EY06981> (adult stage) PMID:27020744
- Tsp42Ef (Tetraspanin 42Ef): Tsp42Ef<BG00864> PMID:20686706
- tty: tty<MI12269> (adult stage) PMID:37870193
- vap: vap<2> (adult stage) PMID:30735514; vap<KS67> (adult stage) PMID:30735514
- Vha16-1: Vha16-1<EP2372> (adult stage, dominant) PMID:26436771; Vha16-1<m2> (adult stage) PMID:26436771
- w: w<1118> (adult stage) PMID:29354028
- wake: wake<32099> (adult stage) PMID:35523813
